PD119397
Homo sapiens, Probes & Drugs

Targets (4):
- ADAM17 (ADAM metallopeptidase domain 17): biochemical pActivity 6.84
- MMP1 (matrix metallopeptidase 1): biochemical pActivity 8.05
- MMP13 (matrix metallopeptidase 13): biochemical pActivity 7.43
- MMP9 (matrix metallopeptidase 9): biochemical pActivity 7.75
